microRNA set: TTC23
Species: Homo sapiens
Database: miEAA, NPInter mature

microRNAs (17):
hsa-miR-1299, hsa-miR-148b-3p, hsa-miR-18a-3p, hsa-miR-18b-3p, hsa-miR-194-5p, hsa-miR-302a-3p, hsa-miR-3065-3p, hsa-miR-3155a, hsa-miR-320e, hsa-miR-4277, hsa-miR-4293, hsa-miR-488-3p, hsa-miR-495-3p, hsa-miR-550a-5p, hsa-miR-582-3p, hsa-miR-600, hsa-miR-622
